Organism: Mus musculus
Source: miRecords validated targets

Validated targets (3):
- mct1 (modifier of curly tail 1): PMID 21646425
- Pik3r1 (phosphoinositide-3-kinase regulatory subunit 1): PMID 20943204
- Arpc3 (actin related protein 2/3 complex, subunit 3): PMID 21930776

microRNA: mmu-mir-29a
